Organism: Xenopus tropicalis
Source: Xenbase phenotype annotations

Genes whose perturbation gives this phenotype (2):
- lrp6 (LDL receptor related protein 6): morpholino injection PMID:29017031
- angptl4 (angiopoietin like 4): morpholino injection PMID:29017031

Phenotype: decreased size of the anterior-posterior axis
An abnormal reduction in the size of the anterior-posterior axis.
Identifier: XPO:0103429
Synonyms: abnormally small anterior-posterior axis
